Organism: Gallus gallus
Source: Gene Ontology annotations
Aspect: biological process
Evidence codes: IEA electronic annotation; ISA sequence alignment; ISS sequence or structural similarity

Genes annotated directly (4):
- ADRB1 (adrenoceptor beta 1): involved in, IEA
- ADRB3 (adrenoceptor beta 3): involved in, IEA
- NKX2-5 (NK2 homeobox 5): involved in, IEA
- TGFB2 (transforming growth factor beta 2): involved in, ISS; IEA; ISA PMID:10401723

Further genes annotated to more specific terms (6):
EDN3, GCH1, SLC1A1, KCNQ1, A0A8V0ZHG0, EDN2

GO term: positive regulation of heart contraction
Any process that activates or increases the frequency, rate or extent of heart contraction.
Identifier: GO:0045823
Synonyms: positive regulation of cardiac contraction; up regulation of heart contraction; up-regulation of heart contraction; upregulation of heart contraction
Parent terms: is a regulation of heart contraction; is a positive regulation of blood circulation
Regulates: positively regulates heart contraction
Child terms with annotated genes: positive regulation of heart rate (7); positive regulation of cardiac muscle contraction (1)
